MYF5 (myogenic factor 5)
Homo sapiens, ChEA3 tissue library, osteoblast

Content: genes co-expressed with the factor in samples of this tissue

Co-expressed genes (300):
GATA5, VGLL2, MYOD1, MAGEB2, AC006548.26, AC073464.11, AP000362.1, CASP1P1, CH17-60O17.1, CH17-60O17.4, CTD-2272G21.1, CTD-2526L21.2, CTD-2587H24.4, CTD-2651B20.2, CYP4F32P, DUX4L10, DUX4L11, DUX4L14, DUX4L15, ENSAP3, FAM8A3P, FGFR1OP2P1, GKN3P, HBZ, HMGB1P29,
IGHV3-79, IGLV3-29, IGLV7-46, KRTAP8-2P, MGAT2P1, MRPL50P1, MTCO2P4, MYCLP2, NCOR1P3, OR8S21P, PPP1R2P5, RP11-1149M3.2, RP11-130N24.2, RP11-16F15.4, RP11-179A10.3, RP11-197B12.1, RP11-294C11.11, RP11-300I6.5, RP11-366M4.14, RP11-408E5.4, RP11-432M8.19, RP11-544M22.3, RP11-636N17.1, RP11-983G14.2, RP4-607J2.1,
RPP40P2, SSR1P2, TRBV12-2, TRIM43CP, UGT1A5, USP17L12, USP17L21, VDAC1P12, VN1R91P, GAGE12C, GAGE12D, PPP1R26P3, RP1-66C13.4, RPL7P3, TRIM51BP, UNCX, IGHV3-42, LA16C-349E11.1, RP11-294C11.3, SHD, IRS4, OR10R3P, RP6-24A23.6, PAX7, GPR179,
MEPE, F13A1, RP1-302G2.5, RAPSN, TAC3, TNNI1, RP11-320N7.1, WT1, ELAVL2, AC006022.4, AF238380.8, FAM166AP1, FGF4, FIGLA, IL6RP1, MS4A13, OR7E83P, RP11-230C9.1, RP5-1100H13.3, RP5-831C21.1, SPIC, TRIM49D1, YY1P1, CHRND, C6orf15,
KCNH2, ACTC1, MYMK, MYL1, ASB5, MSTN, MYH7, XAGE1A, NCAPGP2, MYL2, L1CAM, LBX1, BECN2, UTF1, NPY5R, POU4F1, GABRA3, CDH15, BPIFA1, NKX2-1, FNDC5, SMYD1, ALPK3, MYOG, ADGRA1,
MYBPC1, HOXB8, SOX8, CIR1P2, HOXB6, PAGE2, NOP56P2, AVPR2, NGFR, CHRNA1, WNT3A, OR2W3, PRAME, KCNQ2, MAGEB6, EPHA7, BEND4, HOXB5, CDX2, LHX6, DUSP9, KLHL41, TNNT2, SFRP5, UTS2R,
MNX1, PRRT4, SGCA, MYL11, CAMKV, ACTA1, SBK2, MYO18B, CAV3, NKX2-4, MMP9, CT45A10, RP11-775A1.2, FOXD3, DUSP13B, SAGE1, SOX21, HS3ST5, RP11-723C11.2, KLK8, HOXB9, GZMB, NRAP, FLT4, PRR35,
HOXB3, CKM, FITM1, NNAT, MB, SP9, DUX4L13, GH2, IGHVII-65-1, XIRP2, TNFRSF13C, NES, HMX1, CBFA2T3, ARPP21, MAPK15, TNNC1, TCF15, AMH, MYBPH, IGFBPL1, GALNT13, GATA4, MAGEA2, KLHL40,
MAGEA1, JPH1, MYO3A, CHRNG, PAGE5, ELMOD1, TRIM58, HOOK1, ACTB, OLIG2, GATM, ARHGAP4, PITX3, MUSK, MYF6, VASH2, RBFOX1, MGAT5B, FXYD6, NKX3-2, FAM163B, AC079987.2, RP13-26D14.2, TRGV2, MEGF10,
CHRNA4, TP73, MAGEA4, RP11-551L14.8, FGFR4, EN2, RASGRF1, PRF1, BMP7, TNNT3, MPO, LRRC17, SFTA3, RP1-85D24.1, LAD1, LTK, MATK, MYCL, DOK7, LHX1, DLL1, GABRQ, ILF3, TBX20, NKAIN4,
CHRNB1, COX6A2, SMPX, LIN28B, PRDM13, HAND1, QRFPR, GPC2, GBX1, TMEM229A, FOLR1, CA2, IGKV1OR-2, LYPD6, FRMPD1, NKX1-2, KCNJ4, OR2T8, BHLHE23, CARD18, GRPEL2P3, IGHV7-81, IGLC3, NUP210P1, OR2AT2P,
OR7E163P, RP11-169D4.4, RP11-273P3.1, RP11-63E5.1, RPL23AP28, CRPP1, RP11-641A6.8, SCGB1C1, TRDV2, TRIM55, VSIG2, NCAM1, HBB, HOXB4, MEIOB, RP11-415I12.2, CTD-2318O12.1, COBL, OR4F4, WNK2, PDX1, PRPH, ST8SIA4, FXYD6-FXYD2, TIE1
